Organism: Homo sapiens
Source: Enrichr library Human Gene Atlas
Set type: genes expressed above or below average in a tissue or tissue sample
Resource: http://biogps.org/downloads/

Genes (384):
NR6A1, ZMYND15, RIOX1, ODF2, LOC388284, COPRS, KAT7, LOC161931, ATMIN, AURKC, TSKS, DNAAF1, MAST2, CCIN, CMTM2, SNAP47, LOC441601, KLHDC10, LOC285148, SLC41A3, SLC26A8, PSKH1, RHOXF1, EHD1, SAC3D1,
ABCB9, RPL39L, TEKT2, SPATA6, COQ6, ACTRT3, POLR2D, PHF8, FTMT, FBXO31, ATG13, ROPN1B, C1orf50, WIZ, CHIC2, FKBP6, UBQLNL, ARHGAP28, TPTE, SPINK2, KCTD13, ZNF416, PFN4, LANCL2, TSSK6,
CCNA1, CATSPER3, TBPL1, NUP93, PGLYRP3, EDC3, CHD5, GSKIP, PRKAR2A, GTSF1, AXL, SGF29, SAYSD1, LOC441476, OR7E156P, ZPBP2, SRRT, LANCL1, TBL2, TENT5C, CFAP144P1, SRPK1, SPAG6, ANKLE2, TESMIN,
ZC2HC1C, ZSCAN29, NFKBIB, TTC12, ASRGL1, LOC283079, GSTM3, KAT5, USP2, SAMD4A, ACTL9, TKTL1, ZNF212, EXOSC4, LL22NC01-81G9.2, UTRN, NR0B1, SLC25A33, SCCPDH, PROK1, IQCF1, PLAAT1, APH1B, ZMYND10, GLB1L,
PSMC3IP, MUM1, PER2, TEX101, RFPL3S, PHF13, IFT122, PCSK4, OVOL1, OBSL1, GEMIN4, C18ORF21, CETN1, CCDC24, OVOL2, DIABLO, TXNRD3, PSMG1, NDUFAF1, CFAP184, PRM1, EFCAB6, MEPCE, SYPL1, ZMYND12,
RANGRF, SOX30, PRSS21, VRK3, INHA, PLAGL2, CFAP90, STRADA, GID4, PAOX, MAP7, DDA1, PPM1G, ZNF473, BOLL, NSD1, SPANXC, PLA2G6, CDC14A, NUTM1, RNF151, LOC112703, MRGBP, ADORA3, DUS2,
E2F7, LOC202051, BIRC8, RAE1, DPEP3, SLC52A3, SPATA46, AKR1E2, TULP2, RETREG2, CHCT1, MDC1, ZNHIT2, CHST3, STK36, PCOTH, PPFIA1, GGN, RP11-38O23.2, STAG3L1, PLAAT5, CMTM1, PPP1R2C, B9D1, DND1,
DRG1, GTF2A2, TBC1D21, FRS3, LDHAL6B, DNAL4, PHKG2, FAM181A, DCAF15, DNAJB12, RNF114, ALG9, XPNPEP1, PMFBP1, PKNOX1, SYNGR4, DMAC2L, GTF3C4, EIF2B4, FBXW5, CPEB2, TEKTL1, GYG1, DNPEP, PPP3CB,
KLHL12, NOC4L, CCHCR1, TK2, SIK3, ZIM2, DEDD, TDRD12, C2orf42, SEPTIN12, CCDC86, TUBA3C, MBD2, EFCAB11, KATNB1, SLC7A4, XYLT2, SETD4, CHKA, KDM5B, MEA1, RFX4, LRGUK, ROPN1L, CRAT,
LRRC46, GRK4, LOC374768, RMND5B, KDM4D, CYB5R2, LRRC51, PHLDB3, CDK20, KPNA6, RSPH9, FAM135B, PACRG, DOLK, SPSB4, ABHD2, DDI1, MROH7, ART5, TPRG1, GTSF1L, CAMSAP1, CHCHD6, IFT56, DESI2,
DNAH17, GPR137, TSNAXIP1, VPS33B, FKBP1A, ASB9, RSPH6A, UBTD2, MTCH2, ACTL7A, PIERCE1, HSPA1L, LPIN1, HSF2BP, KPNA2, ZNF541, IQCE, DXO, SETD9, CCNO, CAPN11, SPATA33, MAGEB2, MED19, IGSF11,
PRKAR1A, TREX1, CNTD1, ZSCAN5A, CIMIP1, HENMT1, CLMN, KLHL7, DDX25, TTLL4, DMRT1, C3orf62, CLTCL1, BCL2L14, SAP130, METTL22, TSSK2, EXD2, SLC6A16, KIF2B, LIPE, TRIM42, SIRPD, MOV10L1, RUVBL2,
PIGV, ATP8A2, SPMIP5, DAZL, LOC196463, RPL10L, SPATA2, MFAP3L, AIFM2, ZNF628, TPGS2, RSPH14, PSENEN, TKTL2, NFS1, MRM3, ESS2, UBQLN3, KLHL10, CST8, PAFAH1B1, POMT1, ATP6V1E2, SLC25A31, CTNS,
RBMXL2, DNAI2, CIMIP6, H2AC1, MOK, FANCD2OS, CFAP61, AGBL5, MAPK13, PDXK, CENPS, GOSR2, POLRMT, GOT1L1, CFAP46, DYRK3, ATG9A, DLEC1, FAM222B, CPEB1, ZNRF4, CCDC87, ACTRT2, ART3, THBS3,
LOC124446, COIL, TP53TG5, RAB11FIP5, ZKSCAN4, TRAPPC12, FZR1, CIAPIN1, VCX2, SMURF1, UPF1, YBX2, TDRD10, PRPS1L1, CDS2, ALKBH7, SPATA8, CIPC, ZNF410, GGA1, LRRC73, THTPA, FSCN3, FBXO24, ZCCHC14,
DALRD3, DNAI1, DYRK4, UBAP1, IQCK, NAA80, SNAPC4, SLC39A13, NEK2

Gene list: Testis
